psoriasis 1
Homo sapiens, Alliance of Genome Resources disease annotations

A psoriasis that has material basis in variation in the HLA-C gene on chromosome 6p21.33.

Identifier: DOID:0111286
Synonyms: PSORIASIS 1, SUSCEPTIBILITY TO; Psoriasis Susceptibility 1; PSORS1
Parent terms: is a psoriasis
Evidence codes: IAGP association of genotype and phenotype

Associated genes (1):
- HLA-C (major histocompatibility complex, class I, C): implicated, IAGP
